Therapeutic Target Database, clinical trial target

Drugs by highest clinical status
Phase 2: VDA-1102

Function: Forms a channel through the mitochondrial outer membrane that allows diffusion of small hydrophilic molecules.
Class: Eukaryotic mitochondrial porin
Target: Voltage-dependent anion channel (VDAC)
